adenyl ribonucleotide binding
Escherichia coli K-12, Gene Ontology annotations

Binding to an adenyl ribonucleotide, any compound consisting of adenosine esterified with (ortho)phosphate or an oligophosphate at any hydroxyl group on the ribose moiety.

Identifier: GO:0032559
Parent terms: is a adenyl nucleotide binding; is a purine ribonucleotide binding
Child terms with annotated genes: ATP binding (316); AMP binding (5); ADP binding (12)
Aspect: molecular function
Further genes annotated only to more specific terms: 322
Evidence codes: IEA electronic annotation

Genes annotated directly (1):
- atpA (ATP synthase F1 complex subunit alpha): enables, IEA
